# SG_yafF iModulon

Organism: Escherichia coli K-12 MG1655
Source: iModulonDB, dataset precise815
Method: independent component analysis of an RNA expression compendium
Expression variance explained: 0.03%

Member genes:
- yafF (b4503): putative uncharacterized protein YafF [Replication, recombination and repair]

Category: Unknown
